Organism: Homo sapiens
Source: ChEA3 tissue library, breast
Content: genes co-expressed with the factor in samples of this tissue

Co-expressed genes (300):
KIFC1, GTSE1, TCF19, CHAF1A, KIF2C, RAD54L, FEN1, CDCA8, CDCA5, KIF4A, ILF3, NCAPH, TUBB, CDC20, BUB1, MCM3, HJURP, DEK, ASF1B, RAVER1, STIL, MKI67, NCAPG, NDC80, CENPO,
SKA3, FANCG, CLSPN, NSD2, LMNB2, UHRF1, CCT6A, INCENP, TYMS, PHF19, RPL7L1, RRM2, ERCC6L, WDR62, CKAP2L, SRPK1, KIF18B, CIT, CIP2A, SSRP1, AURKB, KPNB1, KIF15, CENPI, RNASEH2A,
HMGA1, DHX16, POC1A, CSTF2, FOXM1, KIF20A, SF3A3, NUP62, MELK, TPX2, PPAN, HASPIN, GMNN, BYSL, PPIL1, FANCE, E2F1, DDX46, PPP2R5D, NCAPG2, FANCA, CENPE, ABCF1, E2F7, PLK1,
DLGAP5, CDCA7L, RRM1, MTCH1, WDR46, KHSRP, POLD1, SMC3, CDC45, KEAP1, TUBA1C, CDC25A, CDCA3, NUP188, FARSA, CEP55, SPDL1, NASP, UPF3B, PGBD1, ARMC6, CCNA2, MAP7D3, DHFR, KIF23,
DNAJC9, DEPDC1, TOMM34, ERCC2, DONSON, USP1, DIAPH3, HNRNPM, ANLN, CCHCR1, ESPL1, SMIM13, LANCL2, DTL, NUCLEOLIN, DSN1, DTYMK, ZWINT, PSRC1, PTBP1, CCDC86, NCAPD3, TROAP, RAD51AP1, XPO5,
LMNB1, EEF1E1, SMC2, POLE2, KIF20B, CENPF, MRPL4, SMARCA4, PLK4, COL13A1, PRC1, ARHGEF18, MAPK14, PARP2, TMPO, RNF8, AC009237.17, AC009238.7, AURKA, LRRC20, NUSAP1, IRAK1, ARHGAP11A, CDC37, DDX10,
CDC7, PSMD2, TTK, RBL1, LIG1, BUB1B, IGFBPL1, LRR1, FOXA2, WDHD1, SMG9, NCAPD2, TOMM40, SPIN4, IQGAP3, GEMIN4, APEX2, SYDE1, CCNB1, CENPA, MSH6, E2F8, CENPU, SART3, ANKRD1,
UBE2C, PPM1G, TCOF1, MCM2, RRP36, DKC1, SNRPC, PIMREG, KIF11, FOSL1, CEP85, TAF5, MAD1L1, SHCBP1, EBNA1BP2, VARS1, CTPS1, C9orf40, HYLS1, C4orf46, FAM111B, SAE1, MCM7, CSE1L, NUP85,
POLD3, RMI1, TNPO2, NUP153, SASS6, MCM6, ORC1, NELFE, TOP2A, BIRC5, GAS2L3, TUBG1, HNRNPUL1, SUV39H1, MAD2L1, MASTL, CLIC1, NDC1, PRR11, MSH2, TUBA1B, CHERP, AC009237.16, FZD2, ELAVL1,
SACK1D, CDCA4, TK1, DCAF15, SPAG5, GTPBP3, TOE1, BABAM1, HSP90AB1, MCM4, RUMY2, RFC4, CENPN, SPINDOC, CT83, BAG6, PRPF4, RAD18, MEA1, PCNA, PSMC3IP, EZH2, ZBTB12, MCMBP, USP39,
AKR1B1P1, SLC37A4, NCEH1, IPO5, NACC1, RP11-396M11.1, CENPQ, ANP32E, EXOSC9, STAMBPL1, CCT7, EXO1, CCNF, VOPP1, NUP88, AXL, NUF2, RANGAP1, POLR1E, GINS4, PAK1IP1, NOL7, TRAM2, CDK1, KIF18A,
PRIM2, GCNT2, CHEK1, FANCC, TRAIP, HOXD1, ASPM, SMC4, PSPH, PRMT5, CDT1, TBCC, BUB3, CDCA2, NUDC, HMGB2, UBASH3B, XAGE1A, INTS7, CKAP5, RCC1, CEP78, STIP1, POLE, BCL2L12

Transcription factor: DNMT1 (DNA methyltransferase 1)
